Organism: Homo sapiens
Source: Harmonizome dataset HMDB Metabolites of Enzymes
Set type: metabolite
Association: protein-metabolite associations by manual literature curation
Measurement: association by literature curation

Genes (108):
- AGK (acylglycerol kinase)
- AKAP13 (A-kinase anchoring protein 13)
- ARAF (A-Raf proto-oncogene, serine/threonine kinase)
- ARHGAP29 (Rho GTPase activating protein 29)
- ARHGAP45 (Rho GTPase activating protein 45)
- ARHGEF2 (Rho/Rac guanine nucleotide exchange factor 2)
- ARHGEF28 (Rho guanine nucleotide exchange factor 28)
- AWAT1 (acyl-CoA wax alcohol acyltransferase 1)
- AWAT2 (acyl-CoA wax alcohol acyltransferase 2)
- BRAF (B-Raf proto-oncogene, serine/threonine kinase)
- CDC42BPA (CDC42 binding protein kinase alpha)
- CDC42BPB (CDC42 binding protein kinase beta)
- CDC42BPG (CDC42 binding protein kinase gamma)
- CDIPT (CDP-diacylglycerol--inositol 3-phosphatidyltransferase)
- CDS1 (CDP-diacylglycerol synthase 1)
- CDS2 (CDP-diacylglycerol synthase 2)
- CEL (carboxyl ester lipase)
- CHPT1 (choline phosphotransferase 1)
- CIT (citron rho-interacting serine/threonine kinase)
- DAGLA (diacylglycerol lipase alpha)
- DAGLB (diacylglycerol lipase beta)
- DEF8 (differentially expressed in FDCP 8 homolog)
- DGAT1 (diacylglycerol O-acyltransferase 1)
- DGAT2 (diacylglycerol O-acyltransferase 2)
- DGAT2L6 (diacylglycerol O-acyltransferase 2 like 6)
- DGKA (diacylglycerol kinase alpha)
- DGKB (diacylglycerol kinase beta)
- DGKD (diacylglycerol kinase delta)
- DGKE (diacylglycerol kinase epsilon)
- DGKG (diacylglycerol kinase gamma)
- DGKH (diacylglycerol kinase eta)
- DGKI (diacylglycerol kinase iota)
- DGKK (diacylglycerol kinase kappa)
- DGKQ (diacylglycerol kinase theta)
- GAL3ST1 (galactose-3-O-sulfotransferase 1)
- GMIP (GEM interacting protein)
- KSR1 (kinase suppressor of ras 1)
- KSR2 (kinase suppressor of ras 2)
- LIPC (lipase C, hepatic type)
- LIPE (lipase E, hormone sensitive type)
- LIPF (lipase F, gastric type)
- LIPG (lipase G, endothelial type)
- LPL (lipoprotein lipase)
- MOGAT1 (monoacylglycerol O-acyltransferase 1)
- MOGAT2 (monoacylglycerol O-acyltransferase 2)
- MOGAT3 (monoacylglycerol O-acyltransferase 3)
- MYO9B (myosin IXB)
- PCYT1A (phosphate cytidylyltransferase 1A, choline)
- PGS1 (phosphatidylglycerophosphate synthase 1)
- PITPNM1 (phosphatidylinositol transfer protein membrane associated 1)
- PLCB1 (phospholipase C beta 1)
- PLCB2 (phospholipase C beta 2)
- PLCB3 (phospholipase C beta 3)
- PLCB4 (phospholipase C beta 4)
- PLCD1 (phospholipase C delta 1)
- PLCD3 (phospholipase C delta 3)
- PLCD4 (phospholipase C delta 4)
- PLCE1 (phospholipase C epsilon 1)
- PLCG1 (phospholipase C gamma 1)
- PLCG2 (phospholipase C gamma 2)
- PLCH1 (phospholipase C eta 1)
- PLCH2 (phospholipase C eta 2)
- PLCZ1 (phospholipase C zeta 1)
- PLEKHM1 (pleckstrin homology and RUN domain containing M1)
- PLEKHM3 (pleckstrin homology domain containing M3)
- PLPP1 (phospholipid phosphatase 1)
- PLPP2 (phospholipid phosphatase 2)
- PLPP3 (phospholipid phosphatase 3)
- PNLIP (pancreatic lipase)
- PNLIPRP1 (pancreatic lipase related protein 1)
- PNLIPRP2 (pancreatic lipase related protein 2 (gene/pseudogene))
- PNLIPRP3 (pancreatic lipase related protein 3)
- PNPLA2 (patatin like domain 2, triacylglycerol lipase)
- PNPLA3 (patatin like domain 3, 1-acylglycerol-3-phosphate O-acyltransferase)
- PNPLA4 (patatin like domain 4, phospholipase and triacylglycerol lipase)
- PRKCA (protein kinase C alpha)
- PRKCB (protein kinase C beta)
- PRKCD (protein kinase C delta)
- PRKCE (protein kinase C epsilon)
- PRKCG (protein kinase C gamma)
- PRKCH (protein kinase C eta)
- PRKCI (protein kinase C iota)
- PRKCQ (protein kinase C theta)
- PRKCZ (protein kinase C zeta)
- PRKD1 (protein kinase D1)
- PRKD2 (protein kinase D2)
- PRKD3 (protein kinase D3)
- RAF1 (Raf-1 proto-oncogene, serine/threonine kinase)
- RAPGEF2 (Rap guanine nucleotide exchange factor 2)
- RASGRP1 (RAS guanyl releasing protein 1)
- RASGRP2 (RAS guanyl releasing protein 2)
- RASGRP4 (RAS guanyl releasing protein 4)
- RASSF1 (Ras association domain family member 1)
- ROCK1 (Rho associated coiled-coil containing protein kinase 1)
- ROCK2 (Rho associated coiled-coil containing protein kinase 2)
- SGMS1 (sphingomyelin synthase 1)
- SGMS2 (sphingomyelin synthase 2)
- SLC27A1 (solute carrier family 27 member 1)
- STAC3 (SH3 and cysteine rich domain 3)
- TNS2 (tensin 2)
- TRPC3 (transient receptor potential cation channel subfamily C member 3)
- TRPC6 (transient receptor potential cation channel subfamily C member 6)
- TRPC7 (transient receptor potential cation channel subfamily C member 7)
- UNC13A (unc-13 homolog A)
- UNC13B (unc-13 homolog B)
- UNC13C (unc-13 homolog C)
- VAV2 (vav guanine nucleotide exchange factor 2)
- VAV3 (vav guanine nucleotide exchange factor 3)

Set: DG(16:1n7/0:0/20:5n3)
Link: http://www.hmdb.ca/metabolites/HMDB56174
